Disease: developmental and epileptic encephalopathy 34
Species: Homo sapiens
Database: Rat Genome Database disease ontology annotations
Description: A developmental and epileptic encephalopathy characterized by infantile onset of refractory migrating focal seizures, developmental regression and severe global impairment that has material basis in homozygous or compound heterozygous mutation in the SLC12A5 gene on chromosome 20q12.
Identifier: DOID:0080460
Synonyms: DEE34; early infantile epileptic encephalopathy 34; EIEE34
Parent terms: is a early infantile epileptic encephalopathy; is a autosomal recessive disease; is a developmental and epileptic encephalopathy
Evidence codes: IAGP association of genotype and phenotype

Genes annotated directly (1):
- SLC12A5 (solute carrier family 12 member 5): IAGP from ClinVar; IAGP from ClinVar PMID:16199547; IAGP from ClinVar PMID:17576681; 6 more | susceptibility, IAGP from OMIM
